r3 part of lateral vestibular nucleus
Mus musculus (genes given as human orthologs), Harmonizome dataset Allen Brain Atlas Adult Mouse Brain Tissue Gene Expression Profiles

Set type: tissue
Association: gene-tissue associations by differential expression of gene across tissues
Measurement: gene expression by in situ hybridization

High expression (581):
MRPL52, APOL2, PTGER1, SSBP1, HIBCH, WNK1, FGF16, ZDHHC3, MPC2, PLPP5, AHCYL1, MOB2, RABGEF1, OSM, RGP1, C1R, MS4A5, ATP6V1G3, SHISAL2B, C3orf62, PTRHD1, RRAGB, TIMM21, SLC44A1, SMIM19,
TMEM102, ATP23, IKBKG, CABLES2, MRPS11, LRRC3C, INSR, FGD1, SLC37A4, NARS1, SIGLEC8, SYT3, LRR1, SENP5, EXOC3L1, PPA1, MRPL3, ABCA5, TSEN15, MRPL34, MYO6, LRPPRC, CCDC126, KIF3B, MRS2,
KCNJ13, PRMT9, ACP1, WTAP, SPATA21, MAP1A, DDX49, SFTPC, MARK1, FITM2, ACTA1, ZMAT1, GPR107, ACO2, BCAS1, LRRC26, NR1D2, UBL3, TTC23, MRPL20, ZNF398, KCNJ10, GGA3, RPP14, POLH,
SEC14L4, FBXL8, RBAK, PRKAG1, KCTD8, RECQL, TIMM8A, MPC1, MECR, CDS1, ZNF597, OSBPL7, GHITM, CRYGN, SMCO2, NGDN, HECTD1, TRNP1, PAQR4, ATP5MG, ASAH2, SLC60A2, ABCA2, KCNRG, CCDC85B,
CHPF2, ELMOD2, JAKMIP2, FANCI, CDR2L, SCO1, KRT73, TMEM126B, CKLF, ABHD17A, PDRG1, MRPL47, MVB12B, FERMT3, CDX4, PITRM1, ITGA9, RADX, MRPL16, FBXO40, ZNF146, MBNL1, NDUFB3, ESRRG, GPX4,
FCHSD2, DIAPH1, SMAD6, HPD, ASB10, WDR59, ZNF605, USP8, ZNF367, DPYSL3, PCYOX1L, NDUFB6, DDX56, CHPF, ST13, FMO3, TREX2, PTH, NIPBL, PYROXD1, LPCAT2, THNSL1, HCCS, MRPS10, GANC,
GLS2, MEP1B, CFAP107, ANO10, SIAH2, CPEB3, RNF223, MMP2, ACSS2, PRIMPOL, CCDC191, ZCCHC4, GTPBP3, ENPEP, CD70, ZIK1, EBAG9, GPR183, RCBTB1, NIF3L1, FSIP1, EIF5A2, PLP1, NIBAN2, C9orf50,
CXCR3, USP20, CHCHD7, ZNF212, N4BP3, SEC11C, PSMD5, TNK2, MRPS2, TDP2, TSEN54, KNOP1, OGDHL, PJVK, CAD, HELQ, SP7, SERF2, KIF2B, KCNA1, RASSF4, TTK, TTC39B, POLR1F, WDTC1,
TIMM10, PPIG, INHBB, PFKFB3, SNRPD1, ITGAX, DMP1, SMAD7, MTA3, PARG, INO80D, SLC29A2, CCDC42, MRPL54, ATF1, MFRP, PRXL2A, ZSCAN22, KIFC3, TRADD, PIP4K2A, PIGO, BLOC1S5, ATG2A, NPB,
ELOVL5, PLCD4, ARHGAP9, SVIP, NABP1, CEP152, PARP2, OR10W1, TNFAIP3, LYSMD2, EIF2AK1, SLC36A1, CPM, TSFM, EPM2A, PRMT3, HMGXB4, DAB2, OGDH, ZDHHC1, NDUFA3, KLHL40, RWDD1, BCAT1, RUVBL2,
TMEM185A, TXNRD1, ITSN1, SHROOM4, FRMD5, SALL4, NAALADL1, CFAP70, NDUFB2, SAXO6, TSC22D3, PNPT1, MGMT, S1PR2, NRG3, COQ10A, PIGG, TAL2, LYPLA1, CAT, PSMC1, DYNLT3, ITGA2, SELENOP, C5AR1,
DDX52, RLIM, HAT1, KLHL6, TRMU, UFM1, EZR, INTS1, ORC1, MRPL46, MIPOL1, NSRP1, COQ6, NT5C1A, NECAP1, DTNBP1, BRSK2, FAM228A, OSTF1, SLC25A33, ADAMTS3, MUC5B, CCDC102A, COX11, GORAB,
OR13G1, PDE12, GLIS2, DIP2A, ATP5MJ, CCDC121, NAT9, NDUFAB1, TGM1, UFD1, NOL9, AGTR2, IL1A, OCSTAMP, MED28, NAP1L4, IL40, CTBS, C5orf47, MVB12A, FES, FBXO24, SACM1L, NFASC, CEP295,
NOP14, TMEM230, BCL2, PHPT1, EDEM3, TLK2, RNASEH1, DENR, RRN3, ARL14EP, MAP7D2, COQ5, KLK14, CKM, MUCL3, PKLR, WDFY2, XAF1, EIF2S3, ACTL7A, FKBP7, PROSER1, ING3, MUTYH, SLC45A4,
SLC39A7, SKA2, EPAS1, POM121L2, CENPL, VGLL1, FBLN7, WARS1, H1-6, NAALAD2, S100A13, PSTK, CEP290, ERICH1, HCN2, NIPA1, DRC2, GPCPD1, RDH14, ARL6IP6, IFNB1, KHK, IVD, GEMIN8, FANCM,
TFDP2, HADHB, SIK3, TP53BP2, RIBC1, NXPE2, PALS1, NEFH, KIAA1614, TMEM26, NDRG1, CLMP, SLC28A1, BCHE, KLHL30, ANKRD9, NR1H2, LMAN2, ALKBH6, EPC2, ESRP2, SPRR3, PLAA, FGF18, GPR137,
MPHOSPH9, IREB2, SLC16A1, HTRA4, TTR, SIX6, DMAP1, POLRMT, KLK6, STEAP1, NFKBID, OCEL1, CIDEC, CCR9, CDV3, STPG3, CPLX1, ASXL2, GAS2, NUDT19, LYSMD1, ODF1, SORD, UQCR10, CCDC110,
RFT1, KYAT3, ATP1A4, SAR1B, TDRP, QRSL1, ASXL1, IL7, TIGAR, FBXO5, SSUH2, MSANTD3, SFR1, PHOSPHO1, RP1, LPIN3, MRPS18A, CCDC25, CA2, LRRC47, BICD2, ENPP2, POFUT2, SPIRE2, PPP3CC,
COX5A, TRIM72, MRPL17, PTPRCAP, RAD23A, PI4K2B, CRYAB, PAQR9, STK24, TCAF2, ZNF449, RPGRIP1L, MSC, TALDO1, SIAE, GPR157, FUT9, B3GALT5, FNTA, SCRT1, GAS6, KBTBD3, NACC2, PLD1, CDKN3,
TMEM135, COG7, SDF2, CFL2, PLEKHH1, ITPR2, HNF1A, PDHB, TMEM207, IKBIP, ALG1, PABIR1, HAPLN4, CC2D1B, SYMPK, HEXIM1, GTF2B, CDK8, ADPRM, ACYP2, DGAT1, CFAP263, IFT88, C1orf116, VAMP8,
ARMC3, NOP10, NSD1, GLRB, CUL5, TSG101, NUDT7, RPF1, PEX5L, NAALADL2, IQSEC3, RIOX1, LRRFIP1, EEF1AKMT2, GSKIP, EAF1, TRIM37, DMRT3, SLC25A25, PKN3, IP6K3, CEP43, SPP1, GATA1, MIEN1,
ZYX, ITGB1BP2, TMEM106A, GNE, RALGAPA1, HAS1, RSL1D1, CCDC68, CEP128, HHATL, RNMT, LAMTOR4, HADHA, BRI3, GLTPD2, ZCCHC2, SPR, IRAG2, NDUFS1, POLM, KRT222, MFAP3L, TFEB, SELENOI, DTNB,
DDX51, NEK4, SLC10A3, CACNG7, CLGN, HAS3, C1orf159, DNAJC18, ZNF787, NAXE, TRIM16, ZMYM1, TMEM86B, NUAK2, CLMB, STK31, DCAF15, HTRA2, NPC1, PRKAA1, SCRN2, MRPL13, DQX1, THOP1, RO60,
CCSER2, APOO, FBXW10, SMIM1, ACKR4, SLC9A1

Low expression (408):
RAMP1, MPO, PCDH18, SLC14A2, SCN3B, RNF183, COL25A1, ZNF667, AKNAD1, CALHM5, PDE4B, FCER2, GNAT2, SLC33A2, PCDHA7, PTPRU, POGLUT2, TIPE3, GRIK5, PNRC2, CCR6, ACTN2, CCDC15, CCL5, EXOC6,
LHFPL2, PDE3B, CIMAP1A, PDLIM5, FBXL6, REG3G, MANSC1, GHRHR, CNGA4, DNASE1, LTK, CRABP2, MARVELD1, POU5F1, CST11, NOS3, CASD1, PSME1, ASTN1, C19orf44, CXADR, FZD2, FLRT3, DCAF7, PCDHGA12,
RBM4B, SERPINB13, OSBPL3, VAMP2, ZNF778, SPINDOC, MYOCD, CXCL13, PSAPL1, TAF12, MPZL1, TRPM6, RTN4RL1, ADAM10, TRPV1, MMP17, JPH4, TFAP2D, MFSD2A, BPIFB3, SLC25A38, RHAG, PCDHA5, MCM3, CPNE7,
UGT2A2, IYD, PAMR1, HOOK1, CRYL1, CYP21A2, CDH11, SP4, PER1, TGFB1I1, FOXJ2, SLX9, PCDHA11, CSF3R, HSPA1L, PEX12, GSTO2, VWDE, KCNQ5, CPNE5, SCN2A, CHRM4, FBXW4, SLC12A7, TPH2,
AHCTF1, GAP43, LRATD1, SLC6A6, AMELY, ARID1B, GABRB1, CLDN8, NOX4, FBXL19, TM7SF3, CLEC1B, PCSK1, COMMD3-BMI1, LRRC10, IGFBP1, GBP5, UTP15, DMBT1, RHBDF1, NXPH2, ARHGEF7, GNG12, ITGA11, PGAP1,
CEP68, SFRP4, AMN, DICER1, DAGLA, ADAMTS9, PDGFRA, ASIC2, CACNA1E, RASL11A, GPRIN1, CRIP1, C3AR1, EIF4ENIF1, NPY, CAPN10, PRG2, PPEF2, TNFSF13, PCDHA9, HPCAL4, MED1, TRPS1, HPX, SLCO2A1,
SH3RF3, RNF186, SURF6, DISP3, ADCY6, LRRIQ4, NCK2, UNC93A, LIX1, TENM4, SBF2, GNB1L, CRNKL1, VSIR, CCDC116, TFAP2E, FOXF2, FBXL16, BDNF, HTR1A, NT5C, EFHB, MSR1, UBE2G2, PRKG2,
RASAL1, CLYBL, PRRC2B, SERPINA11, CALCRL, NTF3, PCDHB5, SYT10, CUTC, PARD6B, RAG1, BRINP1, BCL11A, PFN4, KCNA5, SLC36A2, PRR9, NCOR1, ALG9, RHCG, PCDHA3, ADRA2B, SESTD1, NUPR1, IRF7,
PELI1, NTSR2, NCOA5, CLNK, RTCB, SLC25A29, THAP1, EIF4EBP1, SAR1A, GRM7, STX1A, PRPH2, SNAI2, CDK5R1, LCN6, SENP7, KCNT2, SGSM2, UNK, TMEM79, BOLL, PARD3, KCNB1, SLTM, ELF4,
CHAC1, PCDHGA11, CAMK2B, SHC1, CHD1L, CELF5, TREM1, GPR153, CGA, ERAS, KDM6A, ANKS4B, MCFD2, IGFBP3, LHFPL1, SETBP1, AADAC, SPATA2, HOXA10, UQCRQ, CCDC28B, OSGEP, RFX1, SOX4, MIMS2,
RNF138, SLC1A5, SLC6A7, PCDHA10, SLC35A1, CNOT3, DLX6, MAOB, DGKG, UTP4, COMMD10, BCL3, UNC5D, GARNL3, CEACAM20, GPR17, TMEM64, LRRC3B, TMEM119, TWF2, RFX3, DNTT, RASSF1, CHRM1, ZMYND8,
F2RL2, GNAO1, MED7, SUSD5, NT5C2, SAG, ADAMTS18, AUTS2, LOC728392, AGAP2, LRTM1, APOA5, TRHDE, TMEM236, STK32B, GAS2L1, RFLNB, FAH, AATF, CPA5, LRRC15, IFT54, CCND1, GRIA1, FAM76A,
PEX11G, B3GALT2, CPSF7, PDE1A, GRN, C1QC, TSSK2, RXRG, ARPC1B, AIPL1, SLC25A35, GLCE, SHC2, DMRTA1, TEX38, ALDOB, VDR, CPA1, CXCR4, C9orf43, ZMYM3, MICOS10, DNMT3L, IL10RB, CYP2C9,
FAM53A, GPR146, MINAR2, HES1, SLC25A43, FOXA1, C11orf91, FANCB, ARF3, SYT9, NFRKB, ACTL7B, SYNPO, CNIH3, LAMA4, VSIG10L, TMEM240, BNC1, MYBPC2, KCNG3, HYAL1, CCN4, TTYH3, CXorf66, TMEM183A,
IL34, CRY2, CD46, RFC4, TSLP, P2RY12, AP3M2, ARVCF, LYPLAL1, GABRA4, PRDM6, KANK1, AK2, PPP1R14C, C20orf141, ZNRF1, SLC66A1, STUM, DSG4, PBK, KLK12, RTL4, GTF3C2, SCN3A, WNT2,
RAD51AP1, BPIFB4, LCN2, PLEKHM1, MTX2, C1QTNF9B, RGMA, LY6H, RAB3B, GRIK1, ZNF354A, CDH8, HIF1A, CNTN3, LCTL, ICA1L, C1D, ANXA13, PPRC1, PLIN2, SYN2, EPHA7, RELL1, ASPDH, CGGBP1,
NME3, SEMA4D, CDH9, TLR9, FAM120C, ACKR2, KRT81, PCDHGA10
